Organism: Homo sapiens
Source: ChEA3, Enrichr query co-occurrence library
Content: the 300 genes that most often appear with the factor in gene lists submitted for enrichment analysis

Co-occurring genes (299):
RHOXF2, VCX3A, SLITRK2, PRAME, TINAGL1, MAGEA1, DHRS2, UGT2B4, MAGEA12, MAGEA4, CDKN1A, HECA, SAGE1, DUSP9, EGR1, SOAT2, RUNX1, MAGEC2, VCX, TKTL1, PNMA5, SSX1, CFAP47, MAGEB2, PAGE2B,
PAGE5, S100G, LIN28B, ETV4, PAGE1, VCX2, CT45A3, CITED2, CDH12, SPANXB1, PAGE2, CSAG1, PTP4A3, LHFPL3, MAGEA6, MAGEA2B, SOST, CTAG1B, DHX15, CYP21A2, MAFB, CLEC2L, SLC6A8, MEF2C, PAEP,
MAGEA10, MAGEA3, TRPM2, MAGEA11, CPA4, FMR1NB, MAGEA8, SCRT1, MAGEC1, VCX3B, PSMA7, LOXL2, RIMKLA, CEBPA, IGSF1, OSER1, FAM133A, KIAA1549L, PNMA6A, ADPRHL1, CTCFL, GPAT3, FADS1, CHRNA2, CT45A1,
GDAP1L1, DCLK1, TEX11, PASD1, LGALS12, S100P, CT47B1, CUX2, RPH3A, COL6A1, DLK1, EDN1, FOXH1, GTSF1, RHOXF1, PAGE4, CT45A5, MAGEA9B, SOHLH1, ADH7, CPLX1, TMEM130, KLF2, FOXP3, NXF2,
NFIC, TCF7L2, GAGE2A, CBX4, TOX2, MELTF, AREG, CXCL10, CADPS2, PRSS3, RAB43, DSCR8, POTEG, ZIC3, SLITRK4, CTAG2, SRSF1, SPHK1, ACTN2, DIRAS2, MYC, GRIK1, GRIN2A, FAM9C, P2RY8,
ARL4C, PTH2R, NR5A1, DLX2, COX7B2, CREB5, BRSK2, SCN1B, FGFR1, PCDHB16, CNN1, PGK1, WFIKKN2, HOXC9, PNLDC1, CXCL8, SSX2, TFDP3, SPANXD, PLPPR3, LHX2, LIN28A, CHEK2, MAP4K5, ALOX5,
SLC6A2, NFIX, DPYSL2, GPR50, AURKB, TRIM7, IGF2BP1, NRXN3, RREB1, PRDM9, LAMA4, DTNA, ATRNL1, GAGE12D, ZNF385D, SSX3, RIN3, RPS17, FGF17, LGR6, MAEL, KCNH1, FBXW7, GBP2, CACNA1A,
ACHE, CNTNAP4, ARHGAP36, PNMA3, MYB, NEFH, SIX4, ST8SIA5, SPTSSB, CEMIP, POTEF, TP63, FAM9B, GK, MXRA5, SRARP, TGIF2LX, GAGE1, GAGE2E, CDH19, ESRRG, VSTM2L, SNAI1, BCAS1, COL15A1,
C1QC, GABRD, CD36, FOSL2, DHX8, TRPV6, FXYD4, CKM, HOOK3, DLEC1, ATP2B3, TSC22D3, CAPN6, XK, ZCCHC12, SASH3, UBA2, EDA2R, FOXO4, NAP1L2, TCF7, ATP1B2, KRT17, ZIC2, BIK,
KRT81, MYH11, WNK3, SPANXC, VCY, POU6F2, A4GALT, NCOA3, INHA, ZEB2, ABCA1, KLF4, MSX1, AZGP1, FOXP2, TNNI3, POLR1G, GP2, CSPG4, CPLX3, AFF2, MAOB, STAG2, PLXNB3, NR0B1,
STAC2, HOXB9, NRN1, SNCB, FGF14, KCNMA1, OLIG2, ABCB1, NEURL1, ONECUT2, TUBA3C, DNAH3, TP73, HBG2, XAGE5, TUBA3D, SPANXA1, SSX4B, GAGE12J, CSF1R, CBFA2T3, KCNH2, BRINP3, COLEC11, LHX9,
CELF2, NDRG3, TGM2, DMBX1, MOCOS, PXDN, IL13RA1, EFNB1, ADGRG2, KCNH4, AMER1, BTK, SERPINA7, DIRAS1, PCSK1, BMP4, LGI3, CDH6, HOXC6, STXBP5L, TESPA1, HS3ST4, SLC22A5, ZNF385B

Transcription factor: RHOXF2B (Rhox homeobox family member 2B)
